Organism: Macaca mulatta
Source: Gene Ontology annotations
Aspect: biological process
Evidence codes: IBA biological aspect of ancestor; IEA electronic annotation

Genes annotated directly (2):
- ERCC4 (ERCC excision repair 4, endonuclease catalytic subunit): involved in, IBA; IEA
- XPA (XPA, DNA damage recognition and repair factor): involved in, IBA

GO term: nucleotide-excision repair involved in interstrand cross-link repair
Any nucleotide-excision repair that is involved in interstrand cross-link repair.
Identifier: GO:1901255
Synonyms: NER involved in ICL repair; NER involved in interstrand cross-link repair; nucleotide-excision repair involved in ICL repair
Parent terms: is a nucleotide-excision repair; part of interstrand cross-link repair
